Organism: Caenorhabditis elegans
Source: TransmiR v3, ChIP-seq

Level 1: binding at a predicted promoter (56):
- cel-mir-65
- cel-mir-71
- cel-mir-72
- cel-mir-5546
- cel-mir-5552
- cel-mir-77
- cel-mir-58c
- cel-mir-35
- cel-mir-40
- cel-mir-8212
- cel-mir-5595
- cel-mir-2218b
- cel-mir-4938
- cel-mir-4927
- cel-mir-4930
- cel-mir-4920
- cel-mir-78
- cel-mir-1832a
- cel-mir-1832b
- cel-mir-356a
- cel-mir-37
- cel-mir-4936
- cel-mir-58b
- cel-mir-87
- cel-mir-228
- cel-mir-5549
- cel-mir-2207
- cel-mir-2221
- cel-mir-58a
- cel-mir-1824
- cel-mir-229
- cel-mir-5545
- cel-mir-8205
- cel-mir-2218a
- cel-mir-4932
- cel-mir-800
- cel-mir-1828
- cel-mir-249
- cel-mir-2
- cel-mir-39
- cel-mir-243
- cel-mir-38
- cel-mir-245
- cel-mir-2953
- cel-mir-354
- cel-mir-52
- cel-mir-2216
- cel-mir-47
- cel-mir-239a
- cel-mir-64
- cel-mir-8197
- cel-mir-66
- cel-mir-36
- cel-mir-799
- cel-mir-41
- cel-mir-1833

Level 2: binding at a promoter supported by high-throughput data (6):
- cel-mir-2213
- cel-mir-250
- cel-mir-272
- cel-mir-4934
- cel-mir-59
- cel-mir-61

Transcription factor: lin-52 (Protein lin-52)
